utilization of carbon source: normal (oleic acid)
Candida albicans SC5314, Candida Genome Database phenotype annotations

Parent terms: is a utilization of carbon source: normal

Genes whose perturbation gives this phenotype (2):
- CAT8 (DNA-binding transcription factor): null, homozygous diploid, classical genetics PMID:19700635
- ADR1 (DNA-binding transcription factor): null, homozygous diploid, classical genetics PMID:19700635
